Compound: PD015290
Species: Homo sapiens
Database: Probes & Drugs

Targets (11):
- KDM4E (lysine demethylase 4E): biochemical pActivity 4.45
- HSD17B10 (hydroxysteroid 17-beta dehydrogenase 10): biochemical pActivity 4.5
- CYP1A2 (cytochrome P450 family 1 subfamily A member 2): biochemical pActivity 4.5
- CYP3A4 (cytochrome P450 family 3 subfamily A member 4): biochemical pActivity 4.8
- FBXO3 (F-box protein 3): biochemical pActivity 5.15
- HPGD (15-hydroxyprostaglandin dehydrogenase): biochemical pActivity 4.4
- MTNR1A (melatonin receptor 1A): agonist; biochemical pActivity 9.05
- NPSR1 (neuropeptide S receptor 1): biochemical pActivity 5.0
- MTNR1B (melatonin receptor 1B): agonist; biochemical pActivity 8.55
- CYP2D6 (cytochrome P450 family 2 subfamily D member 6 (gene/pseudogene)): biochemical pActivity 4.4
- APEX1 (apurinic/apyrimidinic endodeoxyribonuclease 1): biochemical pActivity 4.4
